Pathway: tuberculosis pathway
Species: Homo sapiens
Database: Rat Genome Database Pathway Ontology annotations
Description: Mycobacterium tuberculosis is the causative agent of most forms of tuberculosis. Once in the lung, the bacteria interfere with a number of intracellular pathways and processes.
Identifier: PW:0001046
Synonyms: Mycobacterium tuberculosis infection pathway
Parent terms: is a infectious disease pathway
Evidence codes: IEA electronic annotation

Genes annotated directly: IEA from KEGG (179):
TLR6, MAPK10, BAX, CREBBP, CAMK2G, AKT2, CASP9, IFNA14, VDR, HLA-DRB3, CAMK2D, MRC1, TLR2, CALML5, IL12A, HLA-DPB1, TNFRSF1A, PPP3CA, IL12B, KSR1, AKT1, BCL10, CALM2, IRAK4, MAPK1,
IL1A, ATP6V0B, HLA-DRB4, ATP6V0D2, TRAF6, IL23A, ITGAM, HLA-DOB, SRC, HLA-DRA, FCER1G, TGFB1, ARHGEF12, CALML3, BID, TLR9, RFX5, BCL2, CTSD, RHOA, CAMK2A, IFNA5, RIPK2, RAB5B, IL10RA,
MAPK11, JAK2, LAMP1, IFNA21, FCGR2B, IFNA17, CYP27B1, ATP6V0A1, IFNA10, PPP3CC, HLA-DQA1, CD14, BAD, CASP3, IL6, HLA-DPA1, MAPK9, CAMK2B, MRC2, FADD, SPHK2, FCGR2A, ATP6V0A4, HLA-DRB1, IRAK2,
IFNA6, CLEC7A, ATP6AP1, IL1B, APAF1, CORO1A, RAF1, CR1, HLA-DRB5, CALML6, IFNA8, MAPK14, SYK, ITGB2, HLA-DMA, CAMP, PPP3CB, RAB5A, HLA-DQB1, TLR4, SPHK1, MAPK8, IFNA4, IFNA1, PIK3C3,
HLA-DMB, NFYA, FCGR1A, LBP, CREB1, IFNA16, RFXANK, IFNA13, NOS2, PLK3, NOD2, RELA, PPP3R1, IFNB1, MYD88, TGFB2, CYCS, FCGR3A, CLEC4E, MAPK12, PPP3R2, C3, CALM1, CHP2, CTSS,
LAMP2, LTBR, CASP10, ATP6V0C, EP300, HSPA9, TRADD, IFNA7, IL18, MALT1, TIRAP, ATP6V1H, IL10RB, LSP1, MAPK13, IFNGR2, CEBPB, IFNGR1, HSPD1, JAK1, CEBPG, IFNG, TCIRG1, TGFB3, IRAK1,
ATP6V0D1, RFXAP, CASP8, FCGR3B, ATP6V0A2, CLEC4M, CD74, FCGR2C, AKT3, IL10, CALM3, TLR1, NFYB, NFKB1, IFNA2, CD209, CARD9, MAPK3, RAB7A, CIITA, EEA1, STAT1, HLA-DOA, HLA-DQA2, TNF,
NFYC, ITGAX, RAB5C, PLA2R1
